# hsa-miR-4498

Organism: Homo sapiens
Source: Harmonizome dataset TargetScan Predicted Conserved microRNA Targets
Set type: microRNA
Association: target gene-microRNA associations predicted using conserved miRNA seed sequences
Measurement: association by computational motif search

Genes (449):
TAGLN, PKP2, ZC3H10, MID2, SON, CDC42SE1, CD83, TBL1XR1, FANCA, GIPC3, WDR48, PIK3R5, NAA60, KCNE3, TOX2, PRLHR, CUEDC1, VTN, ZNF513, SYS1, WARS1, ADGRF3, WFDC2, KIAA0930, TOB2,
ITK, COTL1, ACP2, SMYD1, ANAPC15, MTCH1, CLCNKB, NCSTN, SLC25A19, CPNE2, AHCYL1, SRSF7, CLCNKA, PPM1H, PLD2, ERI3, NME4, SLC37A2, TTLL6, CELSR3, PMF1, ADAMTSL3, OSER1, SPTB, TNK1,
TMEM54, IRF2BP1, RAB6B, SLC38A5, LIFR, ENTPD2, MAPK8IP3, TYRO3, MPZ, NFIX, CADM3, AQP2, DENND2B, SLC12A4, LZTS2, HOXD1, LAD1, NCOA7, ITGA5, PNPLA5, PPP1R16B, TNS4, TRABD, NPEPL1, ZNF219,
HES2, SPOP, RALGDS, DND1, PPY, ALKBH7, ACVRL1, BAZ1B, PEDS1, STRBP, PFKFB4, HOXC6, PPM1M, TYSND1, TMPRSS5, LHX3, SLC35A4, UNC5A, PRR3, GTPBP1, PRCD, STC2, GNAI2, MS4A15, TXLNG,
MAML1, NPLOC4, NALF2, MMP14, GRINA, C2orf72, SFRP5, NECTIN2, CFAP263, ATG9A, LPGAT1, ELK1, INPP5B, SGSM2, PAX5, KCNQ1, SCRT1, TTC7A, CACNG8, CLCN5, PAQR4, CPD, ST3GAL1, BPTF, RPP14,
MAP3K9, FOXP2, RASGRF1, PHLDB1, MYLK2, PRELID1, ATP5MF-PTCD1, IQSEC2, SLAIN2, PTCD1, ITCH, KLHDC7B, UBE2Q1, CPLX2, CNOT1, CUX2, TSPAN33, VGF, CDK16, TUBG2, PHKG2, NANOS2, OAS3, LARP1, PARM1,
FBXO31, STK16, ARHGEF39, TUSC2, PLXNA4, CD300LF, SPIN3, DHX8, RBCK1, CACNG2, KIF3C, CAMK2G, NTN1, LRP3, SYNGAP1, TBC1D25, CNN1, IPO5, PCNT, COL23A1, CLIP3, KCNN4, DEF8, FBXO2, MRPS27,
ABCG4, SYT7, MOCS1, SELENOW, ZDHHC22, MYBL2, ZNF575, CNP, SUFU, PACS1, IL2RB, CALM3, ARB2A, CPEB3, ART5, SH3PXD2A, AP5S1, MYO1C, C2CD2, USF2, CX3CL1, WDTC1, SHF, ALDH4A1, MAZ,
NECTIN1, CTDP1, SASH1, SCAMP5, RAB4B, MDGA1, ARHGAP36, TFCP2L1, AGAP2, ZMIZ2, CNTNAP1, TMEM150A, REX1BD, RAP1GAP2, MORF4L2, AGO1, SHANK1, SMPD3, PPP2R5E, NAV2, RREB1, GIT1, FBXO41, ZER1, PLCD3,
THRA, ATG2A, NKIRAS2, DISP3, SLC2A1, ADGRL1, DIAPH1, ABHD14B, VAMP5, PLEKHO2, ESRRA, SLC38A12, MED29, APBB1, FOXJ2, STK32B, STC1, RUNDC3A, ADAMTS14, IGF2BP1, EIF4G1, LYPD3, ACVR1B, NUDT8, ARHGAP39,
USH1G, OSBP2, NPTX1, SLC35F6, TRARG1, CCL22, ARHGAP42, C1orf116, RAB11FIP5, GRM2, PELI3, CSF1, CRTC2, RNF8, GLI3, CHAD, VPS37D, NMT2, SRF, CACNB3, SENP7, TLCD3B, MLLT6, PTPRD, RUNX1T1,
FBXL16, PPP1R18, FAM219B, ERC1, ESRRG, MUS81, MMAB, LDLRAD2, RCE1, ZSWIM5, ZNF618, TANC2, SUPT6H, SFXN2, EEF2K, RAD9A, SRRM3, PLEKHA8, ATG4B, FOXO4, GNAT1, KDM4A, MRAS, CNIH2, LRATD1,
GHRHR, IP6K1, AHCY, AK1, RAB8A, KDM6B, NCOR1, UBFD1, CHD5, KLC2, CDK6, LIMD2, PBX2, ABR, N4BP3, ATF7, UBOX5, PCDHA2, PCDHA3, PCDHAC2, PCDHAC1, PCDHA10, PCDHA12, PCDHA13, VWA3A,
PCDHA11, PCDHA9, PCDHA4, PCDHA8, PCDHA5, PCDHA1, PCDHA6, PCDHA7, CBX7, KMT2D, MCTP2, LMX1B, CAMKV, CELF3, KLLN, NR2F1, SP4, MARCHF1, LRCH4, SOX12, SLC38A7, JDP2, IVD, CD4, IGFBP5,
BORCS6, CMIP, STX17, SENP1, PRRC2B, ILDR2, SHB, SP7, NPTXR, HMG20A, FYRD1, SLC48A1, KCNJ11, HCN4, PDE1B, BRD3, TXLNA, LMOD1, FGFR1, FRMPD4, SZRD1, CRTC1, APOOL, STK35, STK40,
DIRAS1, DHDDS, DBNDD1, BAG1, PDE4D, ANKRD13B, VDR, RARA, LMTK2, AMER1, ELAVL3, LOXL1, ZNRF1, GAB2, PDK3, RNF44, EPHA8, STXBP1, FAM124A, LZTS3, SBK1, GATAD2A, ZNF609, ENOSF1, SDK2,
EPHB3, SDC3, BSN, MYO1D, SLC12A5, STUM, ZNF592, KATNIP, DCX, NCAM1, STXBP4, MR1, CBX5, SH2D5, PLXNA1, AGPAT3, RND2, VIPR1, FAF2, ZNF740, TET3, APLN, AAK1, STAMBP, PLEKHM3,
SETBP1, GFRA1, FLT1, KPNA6, PTPRT, SHISA7, KLHL18, NFAM1, HIF1AN, PHF24, KIF1B, NIBAN1, CYB561D1, GABRA4, SLC6A6, ARRB1, HEMK1, RAB43, SARM1, TNNI1, ARHGAP26, ANKRD52, ZC3H7B, ISY1-RAB43

Link: http://www.targetscan.org/cgi-bin/targetscan/vert_70/targetscan.cgi?mirg=hsa-miR-4498
